Organism: Mus musculus
Source: Mouse Genome Informatics, Mammalian Phenotype annotations of single-gene genotypes

Genes whose perturbation gives this phenotype (10):
- Cacna2d2 (calcium channel, voltage-dependent, alpha 2/delta subunit 2): Cacna2d2<tm1Svi>/Cacna2d2<tm1Svi> PMID:15331424
- Cers1 (ceramide synthase 1): Cers1<tm1.1Kwi>/Cers1<tm1.1Kwi> PMID:23074226
- L1cam (L1 cell adhesion molecule): L1cam<tm1Sor>/Y PMID:9580664
- Mks1 (MKS transition zone complex subunit 1): Mks1<tm1a(EUCOMM)Wtsi>/Mks1<tm1a(EUCOMM)Wtsi> PMID:23454480
- Msx2 (msh homeobox 2): Msx2<tm1Rilm>/Msx2<tm1Rilm> PMID:10742104
- Tmem67 (transmembrane protein 67): Tmem67<tm1Dgen>/Tmem67<tm1Dgen> PMID:23283079
- Zfp423 (zinc finger protein 423): Zfp423<nur12>/Zfp423<nur12> PMID:17151198; Zfp423<tm1Reed>/Zfp423<tm1Reed> PMID:17524391
- Zic1 (zinc finger protein of the cerebellum 1): Zic1/Zic4<tm1Kjmi>/Zic1<+> PMID:15338008
- Zic3 (zinc finger protein of the cerebellum 3): Zic3<Bn>/0 PMID:15450095
- Zic4 (zinc finger protein of the cerebellum 4): Zic1/Zic4<tm1Kjmi>/Zic4<+> PMID:15338008

Phenotype: cerebellum vermis hypoplasia
decrease in the number of normal cells in normal arrangement in the cerebellum vermis, typically resulting in decreased size
Identifier: MP:0000866
Synonyms: cerebellar vermal hypoplasia; cerebellar vermis hypoplasia; hypoplastic cerebellar vermis; hypoplastic cerebellum vermis; hypoplastic vermis; vermis hypoplasia
Parent terms: is a abnormal cerebellum vermis morphology
